COX7A1 (Homo sapiens): relations recorded in curated interaction databases

COX7A1 interacts with COX4I1 (BioGRID) [PMID 33961781]; COX5B (BioGRID) [PMID 33961781]; COX6B1 (BioGRID) [PMID 33961781]; COX6C (BioGRID) [PMID 33961781]; DNAJB6 (IntAct) [PMID 32814053]; GLS (BioGRID) [PMID 33961781]; KLF11 (IntAct) [PMID 32814053]; MT-CO1 (BioGRID) [PMID 33961781]; MT-CO2 (BioGRID) [PMID 33961781]; MT-CO3 (BioGRID) [PMID 33961781]; NDUFS1 (IntAct) [PMID 32814053]; NUP58 (IntAct) [PMID 32814053]; PLGRKT (BioGRID) [PMID 33961781]; POLG (BioGRID) [PMID 33961781]; UBR1 (BioGRID) [PMID 33961781].